Organism: Homo sapiens
Source: miEAA, GO Annotations indirect mature

microRNAs (34):
hsa-miR-4472, hsa-miR-195-5p, hsa-miR-5010-5p, hsa-miR-625-5p, hsa-miR-4525, hsa-miR-765, hsa-miR-7106-5p, hsa-miR-6838-5p, hsa-miR-15a-5p, hsa-miR-6756-5p, hsa-miR-3202, hsa-miR-6842-5p, hsa-miR-424-5p, hsa-miR-4533, hsa-miR-6825-5p, hsa-miR-922, hsa-miR-15b-5p, hsa-miR-6081, hsa-miR-6752-5p, hsa-miR-608, hsa-miR-92a-2-5p, hsa-miR-4447, hsa-miR-16-5p, hsa-miR-6751-5p, hsa-miR-1275,
hsa-miR-6803-5p, hsa-miR-4665-5p, hsa-miR-16-1-3p, hsa-miR-7110-5p, hsa-miR-4651, hsa-miR-6835-5p, hsa-miR-6766-5p, hsa-miR-497-5p, hsa-miR-759

microRNA set: positive regulation of collagen catabolic process (GO:0120158)
